immunodeficiency 106
Rattus norvegicus, Alliance of Genome Resources disease annotations

A primary immunodeficiency disease that is characterized by increased susceptibility to viral infections beginning in infancy or early childhood and that has material basis in homozygous or compound heterozygous mutation in the IFNAR1 gene on chromosome 21q22.

Identifier: DOID:0061075
Synonyms: IMD106; immunodeficiency 106, susceptibility to viral infections
Parent terms: is a autosomal recessive disease; is a primary immunodeficiency disease
Evidence codes: IEA electronic annotation

Associated genes (1):
- Ifnar1 (interferon alpha and beta receptor subunit 1): implicated via orthology, IEA based on IFNAR1 (Hsa)
